microRNA set: ADP catabolic process (GO:0046032)
Species: Mus musculus
Database: miEAA, GO Annotations indirect mature

microRNAs (11):
- mmu-miR-181a-5p
- mmu-miR-466a-5p
- mmu-miR-1198-5p
- mmu-miR-466l-5p
- mmu-miR-466d-5p
- mmu-miR-466e-5p
- mmu-miR-466k
- mmu-miR-1187
- mmu-miR-466p-5p
- mmu-miR-466i-5p
- mmu-miR-511-3p
